microtubule nucleation by microtubule organizing center (GO:0051418)
Rattus norvegicus, miEAA, GO Annotations indirect mature

microRNAs (1):
rno-miR-206-3p
